# export from cell

Organism: Arabidopsis thaliana
Source: Gene Ontology annotations
Aspect: biological process
Evidence codes: IBA biological aspect of ancestor; IDA direct assay; IMP mutant phenotype

The directed movement of some substance from a cell, into the extracellular region. This may occur via transport across the plasma membrane or via exocytosis.

Genes annotated directly (8):
- PEN3: involved in, IMP PMID:16877699; IMP PMID:19648296; IMP PMID:28623273
- ABCG15 (ABC-2 type transporter family protein): involved in, IBA
- ABCG12 (ABC-2 type transporter family protein): involved in, IMP PMID:26965486; IBA
- ABCG25 (ATP-binding cassette family G25): involved in, IDA PMID:20133881; IDA PMID:24521878; IMP PMID:26334616
- ABCG14 (ATP-binding cassette 14): involved in, IDA PMID:24513716
- AT3G21080 (ABC transporter-like protein): involved in, IBA
- ABCG37 (pleiotropic drug resistance 9): involved in, IMP PMID:16877699; IMP PMID:24015802; IMP PMID:28623273
- ABCG31 (pleiotropic drug resistance 3): involved in, IMP PMID:26334616

Further genes annotated to more specific terms (166):
RAB6A, DTX1, EXO70E1, AT1G23300, EXO70D3, ABCB3, SEC5B, PIN3, HA2, DAW1, AT1G10385, EXO70G1, AT1G71870, SEC5A, RAB8, AT5G65980, AT2G34360, ABCB7, EXO70D1, RAB8C, EXO70F1, AT1G64820, AT1G10180, EXO70E2, AT5G20165,
SEC15B, GDU1, AT5G49130, AT1G47530, SYP123, AT4G21910, AT3G26590, AT5G01990, SEC3A, EXO84B, ALF5, AHA10, ESP, EXO70C1, emb2410, EXO70H7, AT3G23550, AT1G66760, EXO70A2, SYP131, AT5G19700, AT1G33100, EXO70G2, AT1G18740, RHM1,
RHM3, SYP124, EXO70H4, SYP61, TT12, AT1G11670, ABCB20, AT2G04070, ABCB11, ABCB21, EXO70H1, PIN8, SYTB, AT1G61890, RSH2, AT4G00350, SYP122, AT2G04090, AT5G59840, AT1G15170, AT4G21903, AT3G03620, ABCB5, SEC8, KCO1,
AT2G41705, AT5G17700, DTX35, AT2G44830, AT3G21690, AT1G15150, AT5G52050, HA11, ANNAT1, AT5G52450, HA9, EXO70H6, AT1G09330, EXO70B1, SEC10b, RABE1c, SEC3B, PIN1, AT1G33080, AT4G22790, SYP125, EXO70B2, RABE1e, SHD, SECE1,
KCO6, PIN6, AT1G33110, EXO70H8, KEG, AT1G15160, ABCB1, AT1G15180, AT5G41950, PIN7, ABCB13, ABCB12, EXO70A3, AT1G73700, HA8, GDU3, AT2G04100, HA7, HA5, HA6, EIR1, HA4, RGTB1, EXO70H3, AT2G04080,
MUM4, HA3, ADS1, EXO70C2, SYP132, NHX8, AT2G17500, SIAR1, EXO70H5, SEC6, AT1G71140, AT5G10420, SYP121, ABCB19, SYP111, EXO70D2, AT2G04050, PIN5, AT5G65380, ZF14, ABCB6, AT1G66780, ABCB9, SYP43, HA1,
SYP42, SYP112, AT2G38510, AT5G38030, AT1G71090, WAT1, BRX, EXO70H2, AT4G23030, SEC15A, ABCB4, AT1G33090, SEC10, PIN4, AT5G44050, EXO70A1

Identifier: GO:0140352
Parent terms: is a transport; is a cellular process
Child terms with annotated genes: secretion by cell (67); xenobiotic export from cell (50); export across plasma membrane (103)
